Gene set: TG(18:1(11Z)/22:6(4Z,7Z,10Z,13Z,16Z,19Z)/20:4(8Z,11Z,14Z,17Z))
Species: Homo sapiens
Database: Harmonizome dataset HMDB Metabolites of Enzymes
Link: http://www.hmdb.ca/metabolites/HMDB49676
Set type: metabolite
Association: protein-metabolite associations by manual literature curation
Measurement: association by literature curation

Genes (34):
MOGAT1, MOGAT2, PNLIPRP1, PNLIPRP2, APOA5, APOA4, LIPE, SLC27A1, APOA1, MGLL, CPT2, MOGAT3, DGAT1, CEL, LPL, CPT1B, CPT1A, LIPC, APOB, PNPLA4, MTTP, CD36, P4HB, DGAT2, CETP,
PLB1, PNPLA3, PNLIP, APOC3, LIPA, CES1, LIPF, APOE, LIPG
